Organism: Homo sapiens
Source: GTRD 20.06 (part 3 of 8)
Method: at least one ChIP-seq meta-cluster of the factor in the promoter, -1000 to +100 bp from the transcription start site

Bound genes, continued:
ENSG00000156273, ENSG00000158169, ENSG00000158747, ENSG00000159216, ENSG00000159239, ENSG00000159247, ENSG00000159712, ENSG00000162840, ENSG00000163156, ENSG00000163602, ENSG00000164053, ENSG00000164616, ENSG00000165121, ENSG00000166272, ENSG00000166848, ENSG00000167774, ENSG00000167807, ENSG00000168852, ENSG00000169084, ENSG00000169093, ENSG00000170919, ENSG00000171570, ENSG00000171714, ENSG00000172014, ENSG00000172746,
ENSG00000172974, ENSG00000173366, ENSG00000173867, ENSG00000174680, ENSG00000174840, ENSG00000175170, ENSG00000176124, ENSG00000176654, ENSG00000176659, ENSG00000176700, ENSG00000176912, ENSG00000176933, ENSG00000177337, ENSG00000177418, ENSG00000177738, ENSG00000177770, ENSG00000177822, ENSG00000178081, ENSG00000178636, ENSG00000178734, ENSG00000178882, ENSG00000179082, ENSG00000179101, ENSG00000179141, ENSG00000179362,
ENSG00000180071, ENSG00000180385, ENSG00000181135, ENSG00000181222, ENSG00000181705, ENSG00000182057, ENSG00000182257, ENSG00000182621, ENSG00000182912, ENSG00000183148, ENSG00000183308, ENSG00000183674, ENSG00000184012, ENSG00000184068, ENSG00000184220, ENSG00000184414, ENSG00000184523, ENSG00000185168, ENSG00000186184, ENSG00000186301, ENSG00000186369, ENSG00000186448, ENSG00000186543, ENSG00000186854, ENSG00000187172,
ENSG00000187534, ENSG00000187762, ENSG00000188002, ENSG00000188185, ENSG00000188223, ENSG00000188280, ENSG00000188365, ENSG00000188765, ENSG00000196096, ENSG00000196242, ENSG00000196295, ENSG00000196605, ENSG00000196741, ENSG00000196826, ENSG00000196951, ENSG00000197099, ENSG00000197182, ENSG00000197536, ENSG00000197912, ENSG00000197943, ENSG00000198106, ENSG00000198788, ENSG00000198948, ENSG00000200084, ENSG00000200895,
ENSG00000201533, ENSG00000202093, ENSG00000202344, ENSG00000202360, ENSG00000203321, ENSG00000203441, ENSG00000203497, ENSG00000203546, ENSG00000203706, ENSG00000203709, ENSG00000203761, ENSG00000203804, ENSG00000204053, ENSG00000204055, ENSG00000204060, ENSG00000204188, ENSG00000204365, ENSG00000204422, ENSG00000204584, ENSG00000204685, ENSG00000204709, ENSG00000204791, ENSG00000204860, ENSG00000204894, ENSG00000205360,
ENSG00000205361, ENSG00000205464, ENSG00000205534, ENSG00000205579, ENSG00000205622, ENSG00000205794, ENSG00000205971, ENSG00000206120, ENSG00000206145, ENSG00000206417, ENSG00000206549, ENSG00000206828, ENSG00000211643, ENSG00000211674, ENSG00000212127, ENSG00000212952, ENSG00000212978, ENSG00000213016, ENSG00000213117, ENSG00000213160, ENSG00000213172, ENSG00000213204, ENSG00000213228, ENSG00000213232, ENSG00000213277,
ENSG00000213297, ENSG00000213355, ENSG00000213486, ENSG00000213594, ENSG00000213630, ENSG00000213642, ENSG00000213735, ENSG00000213761, ENSG00000213856, ENSG00000213888, ENSG00000213904, ENSG00000213946, ENSG00000213987, ENSG00000214106, ENSG00000214189, ENSG00000214222, ENSG00000214265, ENSG00000214289, ENSG00000214347, ENSG00000214369, ENSG00000214439, ENSG00000214465, ENSG00000214533, ENSG00000214559, ENSG00000214646,
ENSG00000214657, ENSG00000214772, ENSG00000214796, ENSG00000214815, ENSG00000214900, ENSG00000214999, ENSG00000215006, ENSG00000215067, ENSG00000215110, ENSG00000215146, ENSG00000215154, ENSG00000215156, ENSG00000215158, ENSG00000215177, ENSG00000215221, ENSG00000215237, ENSG00000215353, ENSG00000215447, ENSG00000215464, ENSG00000215483, ENSG00000215492, ENSG00000215734, ENSG00000215790, ENSG00000215838, ENSG00000215878,
ENSG00000216316, ENSG00000216331, ENSG00000216519, ENSG00000216523, ENSG00000216621, ENSG00000216775, ENSG00000217027, ENSG00000217041, ENSG00000217085, ENSG00000217094, ENSG00000217372, ENSG00000217653, ENSG00000217801, ENSG00000218048, ENSG00000218175, ENSG00000218198, ENSG00000218261, ENSG00000218502, ENSG00000218586, ENSG00000218617, ENSG00000218672, ENSG00000218980, ENSG00000219085, ENSG00000219095, ENSG00000219159,
ENSG00000219273, ENSG00000219302, ENSG00000219487, ENSG00000219532, ENSG00000219549, ENSG00000219622, ENSG00000219682, ENSG00000219993, ENSG00000220076, ENSG00000220347, ENSG00000220412, ENSG00000220660, ENSG00000220730, ENSG00000220804, ENSG00000220831, ENSG00000220871, ENSG00000221406, ENSG00000221990, ENSG00000222030, ENSG00000222438, ENSG00000223117, ENSG00000223282, ENSG00000223313, ENSG00000223349, ENSG00000223398,
ENSG00000223401, ENSG00000223419, ENSG00000223458, ENSG00000223473, ENSG00000223475, ENSG00000223478, ENSG00000223503, ENSG00000223508, ENSG00000223546, ENSG00000223635, ENSG00000223653, ENSG00000223669, ENSG00000223715, ENSG00000223716, ENSG00000223725, ENSG00000223734, ENSG00000223745, ENSG00000223768, ENSG00000223782, ENSG00000223797, ENSG00000223799, ENSG00000223803, ENSG00000223804, ENSG00000223812, ENSG00000223849,
ENSG00000223890, ENSG00000223935, ENSG00000224001, ENSG00000224027, ENSG00000224032, ENSG00000224043, ENSG00000224063, ENSG00000224066, ENSG00000224080, ENSG00000224086, ENSG00000224092, ENSG00000224093, ENSG00000224110, ENSG00000224128, ENSG00000224157, ENSG00000224220, ENSG00000224235, ENSG00000224260, ENSG00000224311, ENSG00000224318, ENSG00000224321, ENSG00000224322, ENSG00000224358, ENSG00000224366, ENSG00000224367,
ENSG00000224415, ENSG00000224418, ENSG00000224441, ENSG00000224467, ENSG00000224505, ENSG00000224579, ENSG00000224616, ENSG00000224620, ENSG00000224647, ENSG00000224666, ENSG00000224669, ENSG00000224680, ENSG00000224713, ENSG00000224727, ENSG00000224783, ENSG00000224786, ENSG00000224807, ENSG00000224815, ENSG00000224896, ENSG00000224897, ENSG00000224916, ENSG00000224946, ENSG00000224988, ENSG00000225022, ENSG00000225039,
ENSG00000225046, ENSG00000225098, ENSG00000225099, ENSG00000225138, ENSG00000225173, ENSG00000225205, ENSG00000225216, ENSG00000225234, ENSG00000225259, ENSG00000225264, ENSG00000225302, ENSG00000225347, ENSG00000225360, ENSG00000225370, ENSG00000225398, ENSG00000225407, ENSG00000225442, ENSG00000225446, ENSG00000225463, ENSG00000225506, ENSG00000225510, ENSG00000225511, ENSG00000225513, ENSG00000225522, ENSG00000225632,
ENSG00000225640, ENSG00000225642, ENSG00000225650, ENSG00000225670, ENSG00000225672, ENSG00000225675, ENSG00000225719, ENSG00000225727, ENSG00000225730, ENSG00000225746, ENSG00000225760, ENSG00000225779, ENSG00000225806, ENSG00000225813, ENSG00000225850, ENSG00000225857, ENSG00000225864, ENSG00000225880, ENSG00000225905, ENSG00000225914, ENSG00000225938, ENSG00000225969, ENSG00000225975, ENSG00000225978, ENSG00000225979,
ENSG00000225981, ENSG00000226007, ENSG00000226041, ENSG00000226048, ENSG00000226066, ENSG00000226067, ENSG00000226133, ENSG00000226142, ENSG00000226147, ENSG00000226193, ENSG00000226200, ENSG00000226212, ENSG00000226213, ENSG00000226239, ENSG00000226242, ENSG00000226243, ENSG00000226314, ENSG00000226330, ENSG00000226355, ENSG00000226389, ENSG00000226419, ENSG00000226435, ENSG00000226441, ENSG00000226445, ENSG00000226465,
ENSG00000226472, ENSG00000226580, ENSG00000226604, ENSG00000226644, ENSG00000226658, ENSG00000226659, ENSG00000226664, ENSG00000226747, ENSG00000226756, ENSG00000226803, ENSG00000226819, ENSG00000226822, ENSG00000226840, ENSG00000226853, ENSG00000226856, ENSG00000226864, ENSG00000226900, ENSG00000226912, ENSG00000226942, ENSG00000226944, ENSG00000226945, ENSG00000226954, ENSG00000226964, ENSG00000226965, ENSG00000226968,
ENSG00000227008, ENSG00000227014, ENSG00000227028, ENSG00000227036, ENSG00000227038, ENSG00000227110, ENSG00000227118, ENSG00000227141, ENSG00000227175, ENSG00000227179, ENSG00000227195, ENSG00000227198, ENSG00000227257, ENSG00000227262, ENSG00000227295, ENSG00000227383, ENSG00000227398, ENSG00000227406, ENSG00000227438, ENSG00000227492, ENSG00000227508, ENSG00000227532, ENSG00000227540, ENSG00000227543, ENSG00000227563,
ENSG00000227634, ENSG00000227671, ENSG00000227685, ENSG00000227702, ENSG00000227706, ENSG00000227737, ENSG00000227775, ENSG00000227790, ENSG00000227799, ENSG00000227803, ENSG00000227835, ENSG00000227854, ENSG00000227907, ENSG00000227910, ENSG00000227946, ENSG00000227959, ENSG00000227973, ENSG00000228015, ENSG00000228036, ENSG00000228043, ENSG00000228065, ENSG00000228124, ENSG00000228141, ENSG00000228144, ENSG00000228161,
ENSG00000228174, ENSG00000228175, ENSG00000228201, ENSG00000228236, ENSG00000228238, ENSG00000228242, ENSG00000228265, ENSG00000228274, ENSG00000228288, ENSG00000228293, ENSG00000228318, ENSG00000228322, ENSG00000228323, ENSG00000228327, ENSG00000228348, ENSG00000228350, ENSG00000228393, ENSG00000228404, ENSG00000228415, ENSG00000228432, ENSG00000228437, ENSG00000228485, ENSG00000228506, ENSG00000228536, ENSG00000228600,
ENSG00000228616, ENSG00000228624, ENSG00000228667, ENSG00000228687, ENSG00000228695, ENSG00000228700, ENSG00000228703, ENSG00000228709, ENSG00000228737, ENSG00000228750, ENSG00000228776, ENSG00000228782, ENSG00000228791, ENSG00000228801, ENSG00000228816, ENSG00000228837, ENSG00000228839, ENSG00000228847, ENSG00000228872, ENSG00000228903, ENSG00000228918, ENSG00000228953, ENSG00000229107, ENSG00000229143, ENSG00000229204,
ENSG00000229207, ENSG00000229211, ENSG00000229217, ENSG00000229276, ENSG00000229282, ENSG00000229291, ENSG00000229294, ENSG00000229303, ENSG00000229345, ENSG00000229388, ENSG00000229455, ENSG00000229473, ENSG00000229498, ENSG00000229539, ENSG00000229559, ENSG00000229582, ENSG00000229612, ENSG00000229647, ENSG00000229666, ENSG00000229671, ENSG00000229672, ENSG00000229703, ENSG00000229761, ENSG00000229766, ENSG00000229782,
ENSG00000229792, ENSG00000229862, ENSG00000229922, ENSG00000229927, ENSG00000229931, ENSG00000229947, ENSG00000229949, ENSG00000229970, ENSG00000229976, ENSG00000229989, ENSG00000230005, ENSG00000230021, ENSG00000230024, ENSG00000230084, ENSG00000230091, ENSG00000230098, ENSG00000230104, ENSG00000230121, ENSG00000230124, ENSG00000230138, ENSG00000230155, ENSG00000230185, ENSG00000230201, ENSG00000230202, ENSG00000230216,
ENSG00000230227, ENSG00000230258, ENSG00000230284, ENSG00000230287, ENSG00000230310, ENSG00000230337, ENSG00000230385, ENSG00000230400, ENSG00000230415, ENSG00000230438, ENSG00000230482, ENSG00000230500, ENSG00000230515, ENSG00000230521, ENSG00000230530, ENSG00000230555, ENSG00000230607, ENSG00000230630, ENSG00000230641, ENSG00000230647, ENSG00000230658, ENSG00000230695, ENSG00000230731, ENSG00000230832, ENSG00000230833,
ENSG00000230866, ENSG00000230879, ENSG00000230899, ENSG00000230910, ENSG00000230914, ENSG00000230953, ENSG00000230955, ENSG00000230980, ENSG00000230992, ENSG00000230994, ENSG00000231079, ENSG00000231113, ENSG00000231154, ENSG00000231160, ENSG00000231170, ENSG00000231188, ENSG00000231207, ENSG00000231236, ENSG00000231294, ENSG00000231304, ENSG00000231345, ENSG00000231378, ENSG00000231392, ENSG00000231397, ENSG00000231417,
ENSG00000231441, ENSG00000231529, ENSG00000231536, ENSG00000231544, ENSG00000231547, ENSG00000231566, ENSG00000231584, ENSG00000231585, ENSG00000231622, ENSG00000231653, ENSG00000231654, ENSG00000231694, ENSG00000231703, ENSG00000231711, ENSG00000231715, ENSG00000231722, ENSG00000231728, ENSG00000231764, ENSG00000231770, ENSG00000231793, ENSG00000231802, ENSG00000231808, ENSG00000231840, ENSG00000231841, ENSG00000231856,
ENSG00000231881, ENSG00000231909, ENSG00000231920, ENSG00000231933, ENSG00000231988, ENSG00000231991, ENSG00000232022, ENSG00000232044, ENSG00000232057, ENSG00000232063, ENSG00000232065, ENSG00000232098, ENSG00000232104, ENSG00000232118, ENSG00000232202, ENSG00000232212, ENSG00000232238, ENSG00000232241, ENSG00000232273, ENSG00000232298, ENSG00000232412, ENSG00000232445, ENSG00000232455, ENSG00000232480, ENSG00000232498,
ENSG00000232502, ENSG00000232504, ENSG00000232525, ENSG00000232554, ENSG00000232725, ENSG00000232756, ENSG00000232807, ENSG00000232874, ENSG00000232909, ENSG00000232912, ENSG00000232947, ENSG00000232970, ENSG00000232983, ENSG00000233008, ENSG00000233038, ENSG00000233040, ENSG00000233044, ENSG00000233047, ENSG00000233058, ENSG00000233081, ENSG00000233098, ENSG00000233099, ENSG00000233108, ENSG00000233203, ENSG00000233225,
ENSG00000233236, ENSG00000233246, ENSG00000233255, ENSG00000233268, ENSG00000233313, ENSG00000233352, ENSG00000233396, ENSG00000233438, ENSG00000233483, ENSG00000233491, ENSG00000233509, ENSG00000233529, ENSG00000233547, ENSG00000233565, ENSG00000233626, ENSG00000233639, ENSG00000233656, ENSG00000233672, ENSG00000233695, ENSG00000233720, ENSG00000233723, ENSG00000233730, ENSG00000233747, ENSG00000233797, ENSG00000233806,
ENSG00000233821, ENSG00000233825, ENSG00000233833, ENSG00000233836, ENSG00000233858, ENSG00000233871, ENSG00000233937, ENSG00000233975, ENSG00000234026, ENSG00000234062, ENSG00000234076, ENSG00000234142, ENSG00000234174, ENSG00000234193, ENSG00000234206, ENSG00000234207, ENSG00000234233, ENSG00000234261, ENSG00000234279, ENSG00000234283, ENSG00000234304, ENSG00000234323, ENSG00000234332, ENSG00000234336, ENSG00000234350,
ENSG00000234383, ENSG00000234421, ENSG00000234494, ENSG00000234509, ENSG00000234535, ENSG00000234548, ENSG00000234571, ENSG00000234636, ENSG00000234648, ENSG00000234663, ENSG00000234678, ENSG00000234680, ENSG00000234685, ENSG00000234688, ENSG00000234690, ENSG00000234695, ENSG00000234699, ENSG00000234775, ENSG00000234784, ENSG00000234789, ENSG00000234816, ENSG00000234961, ENSG00000235008, ENSG00000235010, ENSG00000235013,
ENSG00000235021, ENSG00000235035, ENSG00000235042, ENSG00000235051, ENSG00000235058, ENSG00000235084, ENSG00000235090, ENSG00000235121, ENSG00000235150, ENSG00000235151, ENSG00000235159, ENSG00000235166, ENSG00000235189, ENSG00000235214, ENSG00000235237, ENSG00000235280, ENSG00000235289, ENSG00000235316, ENSG00000235354, ENSG00000235361, ENSG00000235363, ENSG00000235366, ENSG00000235371, ENSG00000235449, ENSG00000235493,
ENSG00000235497, ENSG00000235501, ENSG00000235586, ENSG00000235587, ENSG00000235628, ENSG00000235645, ENSG00000235647, ENSG00000235663, ENSG00000235756, ENSG00000235785, ENSG00000235790, ENSG00000235808, ENSG00000235819, ENSG00000235910, ENSG00000235911, ENSG00000235912, ENSG00000235944, ENSG00000235945, ENSG00000235994, ENSG00000236008, ENSG00000236021, ENSG00000236044, ENSG00000236053, ENSG00000236107, ENSG00000236153,
ENSG00000236172, ENSG00000236200, ENSG00000236208, ENSG00000236255, ENSG00000236269, ENSG00000236274, ENSG00000236307, ENSG00000236318, ENSG00000236333, ENSG00000236341, ENSG00000236352, ENSG00000236440, ENSG00000236445, ENSG00000236456, ENSG00000236514, ENSG00000236519, ENSG00000236527, ENSG00000236539, ENSG00000236540, ENSG00000236555, ENSG00000236591, ENSG00000236612, ENSG00000236617, ENSG00000236643, ENSG00000236658,
ENSG00000236677, ENSG00000236751, ENSG00000236790, ENSG00000236797, ENSG00000236822, ENSG00000236869, ENSG00000236907, ENSG00000236908, ENSG00000236930, ENSG00000236940, ENSG00000236969, ENSG00000237004, ENSG00000237021, ENSG00000237027, ENSG00000237042, ENSG00000237054, ENSG00000237057, ENSG00000237073, ENSG00000237092, ENSG00000237126, ENSG00000237127, ENSG00000237137, ENSG00000237158, ENSG00000237166, ENSG00000237174,
ENSG00000237193, ENSG00000237265, ENSG00000237276, ENSG00000237298, ENSG00000237301, ENSG00000237347, ENSG00000237352, ENSG00000237402, ENSG00000237436, ENSG00000237438, ENSG00000237453, ENSG00000237490, ENSG00000237499, ENSG00000237517, ENSG00000237606, ENSG00000237609, ENSG00000237637, ENSG00000237643, ENSG00000237663, ENSG00000237753, ENSG00000237775, ENSG00000237786, ENSG00000237797, ENSG00000237854, ENSG00000237864,
ENSG00000237876, ENSG00000237879, ENSG00000237885, ENSG00000237888, ENSG00000237920, ENSG00000237945, ENSG00000237947, ENSG00000237978, ENSG00000237980, ENSG00000238018, ENSG00000238021, ENSG00000238045, ENSG00000238049, ENSG00000238058, ENSG00000238072, ENSG00000238108, ENSG00000238123, ENSG00000238131, ENSG00000238132, ENSG00000238164, ENSG00000238166, ENSG00000238221, ENSG00000238266, ENSG00000238279, ENSG00000238287,
ENSG00000238290, ENSG00000238344, ENSG00000239293, ENSG00000239332, ENSG00000239445, ENSG00000239523, ENSG00000239559, ENSG00000239569, ENSG00000239793, ENSG00000239828, ENSG00000239881, ENSG00000239899, ENSG00000239911, ENSG00000239944, ENSG00000239969, ENSG00000239985, ENSG00000240006, ENSG00000240050, ENSG00000240052, ENSG00000240063, ENSG00000240122, ENSG00000240163, ENSG00000240180, ENSG00000240216, ENSG00000240291,
ENSG00000240429, ENSG00000240520, ENSG00000240621, ENSG00000240777, ENSG00000240790, ENSG00000240875, ENSG00000241134, ENSG00000241146, ENSG00000241257, ENSG00000241439, ENSG00000241456, ENSG00000241529, ENSG00000241622, ENSG00000241641, ENSG00000241661, ENSG00000241690, ENSG00000241767, ENSG00000241838, ENSG00000241990, ENSG00000242073, ENSG00000242147, ENSG00000242162, ENSG00000242242, ENSG00000242267, ENSG00000242337,
ENSG00000242387, ENSG00000242444, ENSG00000242735, ENSG00000242759, ENSG00000242797, ENSG00000243022, ENSG00000243024, ENSG00000243193, ENSG00000243243, ENSG00000243453, ENSG00000243479, ENSG00000243491, ENSG00000243501, ENSG00000243593, ENSG00000243766, ENSG00000244036, ENSG00000244076, ENSG00000244155, ENSG00000244167, ENSG00000244239, ENSG00000244255, ENSG00000244265, ENSG00000244300, ENSG00000244301, ENSG00000244479,
ENSG00000244513, ENSG00000244541, ENSG00000244560, ENSG00000244561, ENSG00000244573, ENSG00000244619, ENSG00000244627, ENSG00000244649, ENSG00000244668, ENSG00000244879, ENSG00000245059, ENSG00000245112, ENSG00000245281, ENSG00000245322, ENSG00000245330, ENSG00000245385, ENSG00000245468, ENSG00000245526, ENSG00000245552, ENSG00000245694, ENSG00000245750, ENSG00000245768, ENSG00000245904, ENSG00000245910, ENSG00000245958,
ENSG00000245970, ENSG00000246250, ENSG00000246263, ENSG00000246323, ENSG00000246334, ENSG00000246560, ENSG00000246627, ENSG00000246851, ENSG00000246889, ENSG00000246982, ENSG00000247199, ENSG00000247317, ENSG00000247324, ENSG00000247373, ENSG00000247570, ENSG00000247699, ENSG00000247735, ENSG00000247844, ENSG00000247903, ENSG00000248050, ENSG00000248092, ENSG00000248101, ENSG00000248117, ENSG00000248121, ENSG00000248122,
ENSG00000248138, ENSG00000248161, ENSG00000248231, ENSG00000248235, ENSG00000248275, ENSG00000248278, ENSG00000248302, ENSG00000248461, ENSG00000248503, ENSG00000248537, ENSG00000248543, ENSG00000248587, ENSG00000248647, ENSG00000248652, ENSG00000248668, ENSG00000248708, ENSG00000248727, ENSG00000248740, ENSG00000248770, ENSG00000248795, ENSG00000248807, ENSG00000248821, ENSG00000248861, ENSG00000248884, ENSG00000248925,
ENSG00000248949, ENSG00000248969, ENSG00000249057, ENSG00000249069, ENSG00000249085, ENSG00000249096, ENSG00000249112, ENSG00000249141, ENSG00000249209, ENSG00000249216, ENSG00000249240, ENSG00000249249, ENSG00000249262, ENSG00000249307, ENSG00000249334, ENSG00000249352, ENSG00000249378, ENSG00000249406, ENSG00000249494, ENSG00000249540, ENSG00000249572, ENSG00000249590, ENSG00000249650, ENSG00000249669, ENSG00000249673,
ENSG00000249679, ENSG00000249727, ENSG00000249738, ENSG00000249740, ENSG00000249743, ENSG00000249746, ENSG00000249773, ENSG00000249776, ENSG00000249786, ENSG00000249798, ENSG00000249846, ENSG00000249852, ENSG00000249898, ENSG00000249950, ENSG00000250061, ENSG00000250115, ENSG00000250129, ENSG00000250159, ENSG00000250195, ENSG00000250222, ENSG00000250231, ENSG00000250264, ENSG00000250299, ENSG00000250309, ENSG00000250343,
ENSG00000250344, ENSG00000250349, ENSG00000250362, ENSG00000250400, ENSG00000250432, ENSG00000250448, ENSG00000250519, ENSG00000250522, ENSG00000250587, ENSG00000250600, ENSG00000250602, ENSG00000250603, ENSG00000250629, ENSG00000250634, ENSG00000250644, ENSG00000250666, ENSG00000250678, ENSG00000250705, ENSG00000250762, ENSG00000250770, ENSG00000250771, ENSG00000250860, ENSG00000250869, ENSG00000250877, ENSG00000250900,
ENSG00000250913, ENSG00000250914, ENSG00000250938, ENSG00000251003, ENSG00000251015, ENSG00000251118, ENSG00000251131, ENSG00000251151, ENSG00000251161, ENSG00000251196, ENSG00000251209, ENSG00000251276, ENSG00000251279, ENSG00000251298, ENSG00000251301, ENSG00000251309, ENSG00000251357, ENSG00000251396, ENSG00000251431, ENSG00000251439, ENSG00000251445, ENSG00000251450, ENSG00000251477, ENSG00000251484, ENSG00000251521,
ENSG00000251535, ENSG00000251537, ENSG00000251550, ENSG00000251569, ENSG00000251583, ENSG00000251604, ENSG00000251680, ENSG00000251685, ENSG00000251744, ENSG00000252139, ENSG00000252200, ENSG00000252211, ENSG00000252409, ENSG00000253047, ENSG00000253125, ENSG00000253133, ENSG00000253172, ENSG00000253196, ENSG00000253227, ENSG00000253234, ENSG00000253257, ENSG00000253269, ENSG00000253320, ENSG00000253330, ENSG00000253374,
ENSG00000253379, ENSG00000253390, ENSG00000253394, ENSG00000253395, ENSG00000253410, ENSG00000253428, ENSG00000253445, ENSG00000253477, ENSG00000253535, ENSG00000253543, ENSG00000253549, ENSG00000253552, ENSG00000253553, ENSG00000253582, ENSG00000253603, ENSG00000253618, ENSG00000253631, ENSG00000253633, ENSG00000253653, ENSG00000253669, ENSG00000253677, ENSG00000253695, ENSG00000253720, ENSG00000253771, ENSG00000253819,
ENSG00000253822, ENSG00000253852, ENSG00000253865, ENSG00000253889, ENSG00000253893, ENSG00000253917, ENSG00000253919, ENSG00000253924, ENSG00000253981, ENSG00000253997, ENSG00000254010, ENSG00000254027, ENSG00000254042, ENSG00000254051, ENSG00000254099, ENSG00000254119, ENSG00000254140, ENSG00000254181, ENSG00000254192, ENSG00000254240, ENSG00000254271, ENSG00000254275, ENSG00000254279, ENSG00000254286, ENSG00000254333,
ENSG00000254363, ENSG00000254424, ENSG00000254427, ENSG00000254482, ENSG00000254483, ENSG00000254487, ENSG00000254489, ENSG00000254496, ENSG00000254507, ENSG00000254552, ENSG00000254553, ENSG00000254554, ENSG00000254562, ENSG00000254584, ENSG00000254610, ENSG00000254635, ENSG00000254638, ENSG00000254670, ENSG00000254678, ENSG00000254680, ENSG00000254692, ENSG00000254699, ENSG00000254732, ENSG00000254755, ENSG00000254762,
ENSG00000254779, ENSG00000254791, ENSG00000254792, ENSG00000254829, ENSG00000254842, ENSG00000254854, ENSG00000254860, ENSG00000254887, ENSG00000254893, ENSG00000254929, ENSG00000254973, ENSG00000254974, ENSG00000254979, ENSG00000254992, ENSG00000255007, ENSG00000255027, ENSG00000255045, ENSG00000255050, ENSG00000255054, ENSG00000255073, ENSG00000255088, ENSG00000255093, ENSG00000255104, ENSG00000255121, ENSG00000255136,
ENSG00000255139, ENSG00000255144, ENSG00000255145, ENSG00000255146, ENSG00000255198, ENSG00000255234, ENSG00000255236, ENSG00000255254, ENSG00000255267, ENSG00000255292, ENSG00000255311, ENSG00000255326, ENSG00000255330, ENSG00000255339, ENSG00000255400, ENSG00000255418, ENSG00000255422, ENSG00000255432, ENSG00000255439, ENSG00000255443, ENSG00000255471, ENSG00000255497, ENSG00000255502, ENSG00000255507, ENSG00000255508,
ENSG00000255513, ENSG00000255517, ENSG00000255533, ENSG00000255552, ENSG00000255568, ENSG00000255585, ENSG00000255663, ENSG00000255730, ENSG00000255790, ENSG00000255835, ENSG00000255872, ENSG00000255883, ENSG00000255916, ENSG00000255921, ENSG00000255958, ENSG00000255966, ENSG00000255992, ENSG00000256007, ENSG00000256028, ENSG00000256030, ENSG00000256073, ENSG00000256083, ENSG00000256100, ENSG00000256159, ENSG00000256164,
ENSG00000256196, ENSG00000256206, ENSG00000256209, ENSG00000256237, ENSG00000256248, ENSG00000256276, ENSG00000256343, ENSG00000256377, ENSG00000256407, ENSG00000256424, ENSG00000256464, ENSG00000256500, ENSG00000256514, ENSG00000256566, ENSG00000256591, ENSG00000256594, ENSG00000256632, ENSG00000256646, ENSG00000256681, ENSG00000256721, ENSG00000256725, ENSG00000256742, ENSG00000256790, ENSG00000256825, ENSG00000256826,
ENSG00000256837, ENSG00000256843, ENSG00000256861, ENSG00000256902, ENSG00000256906, ENSG00000256925, ENSG00000256943, ENSG00000256950, ENSG00000256966, ENSG00000256982, ENSG00000256984, ENSG00000257052, ENSG00000257065, ENSG00000257074, ENSG00000257126, ENSG00000257129, ENSG00000257135, ENSG00000257155, ENSG00000257221, ENSG00000257228, ENSG00000257252, ENSG00000257303, ENSG00000257327, ENSG00000257341, ENSG00000257345,
ENSG00000257355, ENSG00000257379, ENSG00000257433, ENSG00000257476, ENSG00000257488, ENSG00000257489, ENSG00000257497, ENSG00000257512, ENSG00000257514, ENSG00000257531, ENSG00000257599, ENSG00000257622, ENSG00000257649, ENSG00000257668, ENSG00000257718, ENSG00000257767, ENSG00000257777, ENSG00000257800, ENSG00000257808, ENSG00000257818, ENSG00000257830, ENSG00000257839, ENSG00000257878, ENSG00000257883, ENSG00000257896,
ENSG00000257921, ENSG00000257935, ENSG00000257953, ENSG00000257954, ENSG00000257989, ENSG00000257991, ENSG00000258010, ENSG00000258012, ENSG00000258017, ENSG00000258036, ENSG00000258038, ENSG00000258048, ENSG00000258072, ENSG00000258082, ENSG00000258086, ENSG00000258101, ENSG00000258186, ENSG00000258230, ENSG00000258256, ENSG00000258285, ENSG00000258304, ENSG00000258311, ENSG00000258325, ENSG00000258376, ENSG00000258380,
ENSG00000258384, ENSG00000258401, ENSG00000258404, ENSG00000258446, ENSG00000258457, ENSG00000258465, ENSG00000258474, ENSG00000258500, ENSG00000258503, ENSG00000258513, ENSG00000258529, ENSG00000258539, ENSG00000258568, ENSG00000258569, ENSG00000258591, ENSG00000258595, ENSG00000258620, ENSG00000258623, ENSG00000258627, ENSG00000258633, ENSG00000258653, ENSG00000258655, ENSG00000258658, ENSG00000258665, ENSG00000258674,
ENSG00000258677, ENSG00000258685, ENSG00000258704, ENSG00000258728, ENSG00000258741, ENSG00000258752, ENSG00000258754, ENSG00000258777, ENSG00000258788, ENSG00000258790, ENSG00000258793, ENSG00000258881, ENSG00000258924, ENSG00000258948, ENSG00000258957, ENSG00000258982, ENSG00000258999, ENSG00000259003, ENSG00000259010, ENSG00000259023, ENSG00000259053, ENSG00000259054, ENSG00000259059, ENSG00000259060, ENSG00000259066,
ENSG00000259080, ENSG00000259088, ENSG00000259098, ENSG00000259115, ENSG00000259130, ENSG00000259132, ENSG00000259164, ENSG00000259171, ENSG00000259215, ENSG00000259235, ENSG00000259238, ENSG00000259242, ENSG00000259251, ENSG00000259275, ENSG00000259287, ENSG00000259288, ENSG00000259301, ENSG00000259316, ENSG00000259319, ENSG00000259333, ENSG00000259347, ENSG00000259349, ENSG00000259354, ENSG00000259370, ENSG00000259372

Factor: REST (RE1 silencing transcription factor)
